Organism: Homo sapiens
Source: Harmonizome dataset GO Biological Process Annotations 2023
Set type: biological process
Association: gene-biological process associations from curated gene annotations
Measurement: association by literature curation

Genes (9):
- NOPCHAP1 (NOP protein chaperone 1)
- NUFIP1 (nuclear FMR1 interacting protein 1)
- PIH1D1 (PIH1 domain containing 1)
- PIH1D2 (PIH1 domain containing 2)
- RUVBL1 (RuvB like AAA ATPase 1)
- RUVBL2 (RuvB like AAA ATPase 2)
- TAF9 (TATA-box binding protein associated factor 9)
- ZNHIT3 (zinc finger HIT-type containing 3)
- ZNHIT6 (zinc finger HIT-type containing 6)

Gene set: box C/D snoRNP assembly
The aggregation, arrangement and bonding together of proteins and a box C/D snoRNA to form a box C/D small nucleolar ribonucleoprotein (snoRNP) complex. (Gene Ontology, GO_0000492)
Link: http://amigo.geneontology.org/amigo/term/GO_0000492
